Aldosterone synthase (CYP11B2)
Therapeutic Target Database, clinical trial target

Gene: CYP11B2
Synonyms: Steroid 18hydroxylase; Cytochrome P450C18; Cytochrome P450Aldo; Cytochrome P450 11B2, mitochondrial; CYPXIB2; CYP11B2; Aldosteronesynthesizing enzyme; ALDOS
Class: Paired donor oxygen oxidoreductase
EC number: EC 1.14.15.4
Function: Preferentially catalyzes the conversion of 11- deoxycorticosterone to aldosterone via corticosterone and 18- hydroxycorticosterone.

Drugs by highest clinical status
Phase 2: Baxdrostat; MLS-101
